Organism: Homo sapiens
Source: Harmonizome dataset PFOCR Pathway Figure Associations 2023
Set type: pathway

Genes (19):
- APP (amyloid beta precursor protein)
- BID (BH3 interacting domain death agonist)
- CD80 (CD80 molecule)
- ELK1 (ETS transcription factor ELK1)
- EOMES (eomesodermin)
- FGF13 (fibroblast growth factor 13)
- HMGA1 (high mobility group AT-hook 1)
- ID3 (inhibitor of DNA binding 3)
- IL2RA (interleukin 2 receptor subunit alpha)
- INSIG1 (insulin induced gene 1)
- IRF1 (interferon regulatory factor 1)
- ITGAL (integrin subunit alpha L)
- KRT10 (keratin 10)
- LTA (lymphotoxin alpha)
- NCR1 (natural cytotoxicity triggering receptor 1)
- PRF1 (perforin 1)
- PRKCH (protein kinase C eta)
- PSEN2 (presenilin 2)
- UNK (unk zinc finger)

Set: PMC3245506__F2
Network of differentially expressed genes in HMGA1 transgenics at 2 months (parametric approach) (Pathway Figure Optical Character Recognition, )
Study: PMC3245506
Link: https://pfocr.wikipathways.org/figures/PMC3245506__F2.html
